Disease: retinitis pigmentosa 23
Species: Danio rerio
Database: Alliance of Genome Resources disease annotations
Description: A retinitis pigmentosa that has material basis in mutation in the OFD1 gene on chromosome Xp22.
Identifier: DOID:0110412
Synonyms: RP23
Parent terms: is a X-linked recessive disease; is a retinitis pigmentosa
Evidence codes: IEA electronic annotation

Associated genes (1):
- ofd1 (OFD1 centriole and centriolar satellite protein): implicated via orthology, IEA based on OFD1 (Hsa)
